Set: rna phosphodiester bond hydrolysis, exonucleolytic
Species: Homo sapiens
Database: Harmonizome dataset GO Biological Process Annotations
Description: The chemical reactions and pathways involving the hydrolysis of terminal 3',5'-phosphodiester bonds in one or two strands of ribonucleotides. (Gene Ontology, GO_0090503)
Link: http://amigo.geneontology.org/amigo/term/GO:0090503
Set type: biological process
Association: gene-biological process associations from curated gene annotations
Measurement: association by literature curation

Genes (30):
- CNOT1 (CCR4-NOT transcription complex subunit 1)
- CNOT2 (CCR4-NOT transcription complex subunit 2)
- CNOT6 (CCR4-NOT transcription complex subunit 6)
- CNOT6L (CCR4-NOT transcription complex subunit 6 like)
- CNOT7 (CCR4-NOT transcription complex subunit 7)
- CNOT8 (CCR4-NOT transcription complex subunit 8)
- DCP2 (decapping mRNA 2)
- DIS3 (DIS3 exosome endoribonuclease and 3'-5' exoribonuclease)
- DIS3L (DIS3 like exosome 3'-5' exoribonuclease)
- DIS3L2 (DIS3 like 3'-5' exoribonuclease 2)
- ERI1 (exoribonuclease 1)
- ERI2 (ERI1 exoribonuclease family member 2)
- ERI3 (ERI1 exoribonuclease family member 3)
- EXOSC10 (exosome component 10)
- EXOSC2 (exosome component 2)
- EXOSC3 (exosome component 3)
- EXOSC4 (exosome component 4)
- EXOSC5 (exosome component 5)
- EXOSC7 (exosome component 7)
- EXOSC9 (exosome component 9)
- ISG20 (interferon stimulated exonuclease gene 20)
- NOCT (nocturnin)
- PAN2 (poly(A) specific ribonuclease subunit PAN2)
- PAN3 (poly(A) specific ribonuclease subunit PAN3)
- PARN (poly(A)-specific ribonuclease)
- PDE12 (phosphodiesterase 12)
- PNPT1 (polyribonucleotide nucleotidyltransferase 1)
- REXO2 (RNA exonuclease 2)
- USB1 (U6 snRNA biogenesis phosphodiesterase 1)
- XRN2 (5'-3' exoribonuclease 2)
